Organism: Homo sapiens
Source: Harmonizome dataset PID Pathways
Set type: pathway
Association: protein-pathway associations from curated pathways
Measurement: association by literature curation

Genes (49):
ACAP1 ADRB2 AGTR1 ARF6 ASAP2 AVPR2 BIN1 CDH1 CLTC CPE CTNNA1 CTNNB1 CTNND1 DNM2 EDNRB EXOC1 EXOC2 EXOC3 EXOC4 EXOC5 EXOC6 EXOC7 IL2RA INS ITGA1
ITGA10 ITGA11 ITGA2 ITGA3 ITGA4 ITGA5 ITGA6 ITGA7 ITGA8 ITGA9 ITGAV ITGB1 KLC1 MAPK8IP3 NME1 PIP5K1C PLD1 PLD2 RALA SCAMP2 SLC2A4 SPAG9 TSHR VAMP3

Gene set: Arf6 trafficking events
Link: http://public.ndexbio.org/#/network/7a5b8f09-618a-11e5-8ac5-06603eb7f303
